SIX2 (SIX homeobox 2)
Homo sapiens, ChEA3 tissue library, circulatory

Content: genes co-expressed with the factor in samples of this tissue

Co-expressed genes (300):
COL5A3, CD248, GSC, KAZALD1, HSPB6, CORO2B, RTL9, AP000322.53, CH507-396I9.3, STS, COL6A1, VASN, CPA1, CPZ, CRLF1, SEMA7A, BACE1, NT5C1B, GDF10, CMKLR2, KLF17P2, NID2, ECM1, RPSAP70, PCDHGA12,
RGMB, XKR3, AC226119.4, CTD-2008P7.6, KRT34, TRIM10, SLIT3, SERPINB12, PCOLCE, PRKCA, ARHGAP20, KCNS2, BMERB1, SCUBE3, C20orf141, OSR1, CYTH3, COL6A2, ISLR, TMEM200A, NFIX, SNED1, RP11-350E12.4, SH2D4A, TAFA5,
LAMC1, PRRT4, RPS23P3, LOX, SLC1A1, MUC13, OLFM2, CYGB, DOK5, SOD3, PCDHGC3, GREM2, SFRP1, ADAMTS1, PDE1A, SMIM21, MOXD1, SH3RF1, FBLN2, NEFM, ADRA2C, TIMP1, ABCC12, MXRA8, SNAI2,
SECTM1, DBX2, PCYOX1, EN1, RAD23B, CTAG2, EFS, SLC20A1, FERMT1, PENK, PRRX1, CACNA2D1, BAIAP2L2, EYA2, C11orf24, COL1A2, FAM149A, NOTCH3, AC098614.2, SERPING1, RP11-166N6.1, MRGPRF, PRG4, RARG, PSG5,
DYNLL2, NLRP10, ADGRL2, AL590763.16, FMN2, TRH, CLMP, IGFBP6, CTC-503J8.2, RBMY2GP, SPRED2, FGF5, PTX3, COL22A1, MEST, GRIN2D, DBH, ADAMTS15, ADAMTS2, B3GNT9, GGTLC4P, SYN1, RAB3B, LOXL3, HAS2,
OSMR, ROR1, DLX3, HAS1, GPR78, SLC4A4, TRAM1, PTGES, TBX2, NGF, GNPNAT1, PPP1R1B, MGAM, FN1, MN1, COL1A1, MSX2, FAIM2, EPS8, TNXB, ATP10A, CEMIP, LZTS1, CREB3L1, RAB3IL1,
HGD, SSC5D, MDGA1, KCNIP3, NEK7, SUPT20HL2, RBMY2OP, HOXC5, CRABP2, TPBG, DOK1, TRPC4, ADCY3, ITGBL1, RP11-118B18.3, PGRMC2, ZCCHC24, FBN1, PARVA, CNIH1, HHIPL2, ALDH9A1, CTD-2285G11.1, KCNQ5, MAGEE1,
B4GALT4, HPD, INA, KDELR3, LGALS3BP, RRBP1, FCRLB, CNTN5, SOCS5, ITGA7, PLAT, TMEM117, GARS1, LRRN4CL, CYP11A1, CCDC80, SLC36A1, VIT, OBP2B, RP11-639F1.1, UCN3, ANKRD13A, RP5-860F19.8, EVC, C4B_2,
TIMP2, TBC1D20, COL5A1, UBL4B, PRR16, CLEC11A, LURAP1L, SGPP1, PRRC1, LLNLR-271C9.1, ACVR1, EXT1, GPC1, KRTAP4-1, KB-1073A2.1, FAM180A, HCG22, C14orf132, SLC1A5, RIN1, OPCML, KRT27, EBF2, UNC13A, FAM90A26,
SUPT20HL1, HEG1, PTHLH, CERCAM, TMEM200B, AHRR, EMILIN2, MBTPS2, UGDH, ALDH1L2, BET1L, FAM3C, SEPTIN9, BPIFB4, AC004231.7, LMO7, SLC25A43, COL6A3, FKBP9, FSTL1, HGF, SOWAHC, TBX18, SORCS2, RP11-93K22.1,
THBS2, KCNK2, TRIM61, ZNF275, PARP3, LTO1P1, OLFML1, HSPB2-C11orf52, CXXC5, SLC35B3, RECK, COXFA4L2, GPX8, BMS1P3, PODN, COPZ2, CHST3, IGFBP4, SEMA3A, RGS4, SERPINI1, TMEM229A, OR7E21P, EMP3, FUCA2,
TEX36, POGLUT2, PTPRQ, ANXA5, C1R, CALU, PKD2, NDFIP2, RSPO4, SPARC, LRP1, EBF3, EPHA5, WNT2, FCRLA, LINC02693, TIMP3, TMEM198, RP11-48O20.5, PCOLCE2, TNFRSF1A, RPSAP52, SLC6A9, DNAH10, PKDCC
